ALPI (Homo sapiens): relations recorded in MSigDB transcription factor motif sets

ALPI has its expression controlled by ESR1; MAZ; PITX2; PPARA.